# cellular response to interleukin-4

Organism: Macaca mulatta
Source: Gene Ontology annotations
Aspect: biological process
Evidence codes: IEA electronic annotation

Any process that results in a change in state or activity of a cell (in terms of movement, secretion, enzyme production, gene expression, etc.) as a result of an interleukin-4 stimulus.

Genes annotated directly: involved in, IEA (6):
- DCSTAMP (dendrocyte expressed seven transmembrane protein)
- GATA3 (GATA binding protein 3)
- LEF1 (lymphoid enhancer binding factor 1)
- RUFY4 (RUN and FYVE domain containing 4)
- SHPK (sedoheptulokinase)
- TCF7 (transcription factor 7)

Further genes annotated to more specific terms (7):
IL4R, IL4, STAT5A, JAK3, LOC114669853, STAT6, JAK1

Identifier: GO:0071353
Synonyms: cellular response to IL-4
Parent terms: is a response to interleukin-4; is a cellular response to cytokine stimulus
Child terms with annotated genes: interleukin-4-mediated signaling pathway (7)
